GO term: Golgi localization
Species: Mus musculus
Database: Gene Ontology annotations
Description: Any process in which the Golgi is transported to, and/or maintained in, a specific location within the cell.
Identifier: GO:0051645
Synonyms: establishment and maintenance of Golgi localization; Golgi apparatus localization; Golgi body localization; Golgi localisation
Parent terms: is a organelle localization
Child terms with annotated genes: establishment of Golgi localization (8); maintenance of Golgi location (3)
Aspect: biological process
Evidence codes: IBA biological aspect of ancestor; IEA electronic annotation; IMP mutant phenotype; ISO sequence orthology

Genes annotated directly (6):
- Arcn1 (archain 1): involved in, IBA
- Dab1 (disabled 1): acts upstream of or within, IMP (occurs in CNS neuron (sensu Vertebrata); occurs in hippocampus) PMID:21111240
- Golga2 (golgin A2): acts upstream of or within, IMP (occurs in CNS neuron (sensu Vertebrata); occurs in hippocampus) PMID:21111240; IMP PMID:24367100
- Hook3 (hook microtubule tethering protein 3): involved in, IEA; ISO
- Stk11 (serine/threonine kinase 11): acts upstream of or within, IMP (occurs in CNS neuron (sensu Vertebrata); occurs in hippocampus) PMID:21111240; IMP PMID:24367100
- Stk25 (serine/threonine kinase 25 (yeast)): acts upstream of or within, IMP (occurs in CNS neuron (sensu Vertebrata); occurs in hippocampus) PMID:21111240 | involved in, IEA; ISO

Further genes annotated to more specific terms (9):
Pdcd10 Uvrag Nherf1 Ripor1 Cdc42 Ywhaz Copg1 Tbccd1 Arhgap21
